Gene list: SB 204741
Species: Homo sapiens
Database: Harmonizome dataset DGIdb Drug Targets 2026
Link: https://dgidb.org/results?searchType=drug&searchTerms=SB 204741
Set type: drug
Association: protein-drug associations by data aggregation and curation
Measurement: association by data aggregation

Genes (12):
- FGF22 (fibroblast growth factor 22)
- THPO (thrombopoietin)
- BRCA1 (BRCA1 DNA repair associated)
- HTR2B (5-hydroxytryptamine receptor 2B)
- NPC1 (NPC intracellular cholesterol transporter 1)
- RAB9A (RAB9A, member RAS oncogene family)
- HTR2C (5-hydroxytryptamine receptor 2C)
- CYP2C9 (cytochrome P450 family 2 subfamily C member 9)
- MAPT (microtubule associated protein tau)
- CYP2C19 (cytochrome P450 family 2 subfamily C member 19)
- CYP1A2 (cytochrome P450 family 1 subfamily A member 2)
- CYP3A4 (cytochrome P450 family 3 subfamily A member 4)
